Organism: Macaca mulatta
Source: Gene Ontology annotations
Aspect: biological process
Evidence codes: IEA electronic annotation

Genes annotated directly (1):
- TMEM163 (transmembrane protein 163): involved in, IEA

GO term: zinc export across plasma membrane
The directed movement of zinc ions from a cell, into the extracellular region.
Identifier: GO:0140882
Synonyms: zinc ion export from cell
Parent terms: is a zinc ion transmembrane transport; is a export across plasma membrane
